# extra gonad arms

Organism: Caenorhabditis elegans
Source: WormBase phenotype annotations

Animals produce an excess number of gonad arms compared to controls.

Genes whose perturbation gives this phenotype (10):
- shv-1: (allele) WB:WBVar00095078
- lin-36 (Protein lin-36): (RNAi) WBPaper00005137
- cki-1 (Cyclin-dependent kinase inhibitor 1): (RNAi) WBPaper00006209
- fzr-1 (Fizzy-related protein homolog): (RNAi) WBPaper00005137
- cye-1 (G1/S-specific cyclin-E): (allele) WBPaper00029347
- nhr-25 (Nuclear hormone receptor family member nhr-25): (RNAi) WBPaper00033102
- lin-35 (Retinoblastoma-like protein homolog lin-35): (RNAi) WBPaper00005137
- efl-1 (E2F/DP family winged-helix DNA-binding domain-containing protein): (RNAi) WBPaper00005137
- C37A2.t1 (tRNA-Cys): (allele) WBPaper00029347
- unc-39 (Homeobox protein unc-39): (allele) WB:WBVar00143068

Identifier: WBPhenotype:0001928
Parent terms: is a somatic gonad development variant
